# FBgn 32517 (uncharacterized protein)

Organism: Drosophila melanogaster
Source: TFLink, small- and large-scale evidence

Targets (1332):
128up, 14-3-3epsilon, 14-3-3zeta, 312, 4E-T, a6, Aatf, ABCD, Abcd3, Abl, Abp1, Acf, Ack, Acn, Act42A, Actbeta, Actn3, Ada, Adar, Adat1, Adgf-A, Adgf-A2, Adss, Afg3l2, AGBE,
AGBE-RA, Agpat4, AIMP1, Alg-2, Alg9, alph, alph-RE, alpha-Cat, alpha-Est1, alpha-Man-Ia, alpha4GT1, alphaTub84B, alt, Amph, ana2, Ank, anne, Anp32a, AnxB11, AnxB9, Apc, apolpp, Appl, Aps, Apt1,
aqz, Arf1, Arf4, ArfGAP3, Arfip, ari-1, Arl4, Arp53D, Asator, ash2, ast, Asx, Atg8a, Atox1, ATP6AP2, ATP8A, Atpalpha, ATPsynbeta, ATPsynC, ATPsynD, ATPsynF, AttD, Atx2, ave, Axs,
Axs-RB, Baldspot, bam, Bap170, bark, BBS1, BBS1-RA, Bcat, BCL7-like, beag, beat-Ia, beat-Ia-RA, bel, beta4GalT7, betaCOP, BicD, Bin1, bin3, bip2-RA, blp, bol, Boot, BORCS6, brat, Bre1,
brk, Bruce, Bruce-RA, brv3, bsf, Bsg, bsk, BTBD9, bug, bun, bves, Bx, c(3)G, cac, Cad87A, Cadps, Caf1-55, CalpA, Calr, Cals, CaMKII, cana, Cap-G, Cap-RA, Caper,
Capr, Ccdc114, Ccdc85, CCT2, Cdc14, Cdc27, Cdc6, cdi, cdi-RA, Cdk1, CDK2AP1, Cdk4, Cep97, cg, cg-RF, CG10011, CG10139, CG10177, CG10260-RB, CG10274, CG10286, CG10321, CG10344, CG10344-RA, CG10365,
CG10444, CG10462, CG10465, CG10565, CG10602, CG10904, CG10947, CG11030, CG11050, CG11076, CG11109, CG11178, CG11362, CG11367, CG1142, CG1146, CG11608, CG11608-RA, CG11737, CG11779, CG11779-RA, CG11779-RB, CG11788, CG11935, CG11961,
CG12010, CG12010-RB, CG12054, CG12065, CG12112, CG12121, CG12237, CG12391, CG12541, CG12547, CG12567, CG12567-RC, CG12567-RE, CG12617, CG12617-RA, CG12698, CG12702, CG1271, CG12713, CG12728, CG12765-RA, CG12768, CG12818, CG12863, CG12863-RA,
CG12986, CG13087-RA, CG13326, CG13365, CG13366-RB, CG13372, CG13484, CG13501, CG13531, CG13551, CG13560, CG13560-RA, CG13605, CG13630, CG13667, CG13667-RB, CG13751, CG13762-RB, CG13784, CG13850, CG13896, CG14036, CG14036-RA, CG14130, CG14135,
CG1416, CG14194, CG14220, CG14235-RA, CG14322, CG14323, CG14324, CG14324-RA, CG14326, CG14339, CG14414, CG14450, CG14450-RA, CG14464, CG14478, CG14710, CG14762, CG14762-RA, CG14764, CG14764-RA, CG14764-RB, CG14795, CG1492, CG14929-RA, CG14971,
CG14990, CG14990-RA, CG14995, CG14995-RC, CG14995-RD, CG15073, CG15208, CG15213, CG15404, CG15404-RA, CG15432, CG15443, CG15517, CG15528, CG15601, CG15744-RA, CG15747, CG1582, CG1628, CG1648, CG1677, CG16888, CG16903, CG16936-RA, CG16989,
CG17068, CG17090-RA, CG17127, CG17127-RA, CG17219, CG17337-RA, CG17454-RA, CG17490, CG17494-RB, CG17544, CG17625, CG17681, CG17681-RA, CG17721, CG17746, CG17841, CG17883, CG1809, CG1812, CG18273, CG18528, CG18549, CG18815-RA, CG1888, CG1910,
CG2017, CG2059, CG2076, CG2124, CG2162, CG2519, CG2865, CG2887, CG2906, CG2909, CG2924, CG2991, CG30015, CG30020, CG30065, CG3009, CG30122, CG30122-RB, CG30183, CG30289, CG3038, CG30389, CG3061, CG3065, CG3085,
CG31041, CG31041-RA, CG31123, CG31141, CG31169, CG31169-RB, CG31211, CG31279, CG31279-RB, CG31367-RA, CG31522, CG31522-RD, CG3156, CG31626, CG31626-RB, CG31637, CG31717, CG31798, CG31807, CG31898, CG31998, CG31998-RA, CG32016-RC, CG32017, CG32119,
CG32119-RA, CG32194, CG32221, CG32264, CG32264-RB, CG32264-RE, CG32264-RF, CG32301, CG32301-RC, CG32313, CG32428, CG32428-RA, CG32436, CG32452, CG32452-RB, CG3253, CG32679, CG32679-RA, CG32705, CG32717-RA, CG32763-RA, CG32782-RC, CG32955, CG3309, CG33111,
CG33138-RA, CG33217, CG33272, CG33494, CG3356, CG33679, CG33679-RA, CG33932, CG33941, CG33977-RA, CG34021, CG34021-RA, CG34033, CG34033-RA, CG3407, CG3408, CG34133, CG34299, CG34308, CG34345, CG34355, CG3548, CG3587, CG3626, CG3777,
CG3808, CG3862, CG3918, CG40045, CG40045-RA, CG40451-RA, CG4049, CG41099, CG41623-RA, CG4174, CG42321-RH, CG42336, CG42340, CG42354, CG42388-RF, CG4269, CG42699, CG42724, CG42788, CG42832, CG4293, CG4318, CG43191, CG43229, CG43293,
CG4332, CG43796, CG43844, CG44044, CG4455, CG4553, CG4594, CG46311, CG46312, CG4860, CG4927, CG4970, CG5056, CG5087, CG5273, CG5323, CG5327, CG5390, CG5478, CG5558, CG5569, CG5674, CG5676, CG5708, CG5823,
CG6040, CG6163, CG6294, CG6299, CG6340, CG6428, CG6443, CG6465, CG6470, CG6479, CG6788, CG6983, CG7044, CG7156, CG7168, CG7182, CG7227, CG7326, CG7382, CG7386, CG7707, CG7800, CG7914, CG8036, CG8176,
CG8298, CG8366, CG8617, CG8642, CG8675, CG8837, CG8861, CG8908, CG9003, CG9030, CG9135, CG9216, CG9281, CG9304, CG9380, CG9577, CG9775, CG9795, CG9798, CG9902, CG9921, CG9932, CG9988, CheA56a, CheB93a,
CheB93b, CheB93b-RA, chico, chinmo, chn, Chpf, ci, cib, cic, cindr, Cirl, ck, CkIIalpha, cl, ClC-c, Clic, ClpP, cmet, Cndp2, cno, Cnot4, Cont, conu, Coq2, corolla,
Cortactin, COX5B, COX6B, COX7AL2, Cpes, cpo, Cpsf160, CrebB, Crk, crm, Csk, CSN6, csw, cta, ctp, Ctr9, CtsL4, Cubn2, Cul4, cv-2, CycA, CycB, CycD, CycG, CycT,
CYLD, Cyp1, cyp33, Cyp6v1, Cypl, Cyt-b5, D1, D19A, D19B, da, Dab, Daxx, dbeta3GnT, Dbp80, dco, Dhc36C, Dhdds, Dhpr, Diap1, Diap2, Dic1, did, Dim1, disco, disco-r,
dj-1beta, Dlg5, dmpd, dmt, Dmtn, Dna2, DnaJ-H, DnaJ-H-RB, dock, dod, dor, Dora, dos, Dp, Dpm3, dpr2, Drat, drongo, drongo-RC, drongo-RE, Dsp1, Duba, Dyrk3, E(Pc), e(y)3,
E3, Eaf, Eaf6, eag, Eb1, Eb1-RA, Eb1-RF, ec, EcR, EDTP, eEF1alpha1, eEF5, Egfr, egl, Eglp4, Eh, eIF1, eIF2alpha, eIF2Bepsilon, eIF2gamma, eIF4G1, eIF4G2, eIF5, Eip75B, elB,
Elp1, Elp3, Elp6, emb, EndoG, EndoGI, Eph, Eph-RC, Ephrin, ewg, exd, ey, Fam92, fas, fas-RA, Fas1, feo, Fer1HCH, Fer1HCH-RB, Fer2LCH, Fib, Fis1, Fit1, flw, for,
FRG1, Frl, frtz, fs(1)h, fs(1)K10, fsd, Fsn, ftz-f1, Fur1, fuz, fwd, g, G9a, Gadd45, Galphai, GAPcenA, Gapdh2, Gbeta13F, Gclm, GEFmeso, Gen, Gga, Girdin, Gk2, GlcAT-S,
glec, Glut4EF, Gnf1, gny, Gp93, Gpdh3, Gpi1-RA, gpp, Gprk1, grp, GstE12, Gug, gukh, gus, gw, Gyc76C, gzl, H, hang, Haspin, Hcf, HDAC1, heph, HERC2, Hers,
hfp, HIP, HIP-R, Hipk, His3.3A, His3.3B, His4:CG31611, HisRS, Hmgcr, HmgD, Hml, Hmr, Hmt4-20, Hnf4, hoip, homer, homer-RB, hop, Hr39, Hrb98DE, Hsc70-3, Hsc70-4, Hsp60A, Hsp70Ba, HtrA2,
hts, HUWE1, hyd, IFT52, Ilp5, Imp, inc, Indy, InR, IntS8, Irp-1B, isoQC, ITP, itpl1, itpl2, jagn, Jasper, jog-RB, Jon65Ai, Jra, jumu, Jupiter, Kat60, katanin-60-RA, kay,
KdelR, Kdm3, Keap1, Khc-73, kibra, Kif3C, klar, Klc, Klp10A, kn, Kr-h2, kug, kuk, kuk-RB, Kyat, kz, L, l(1)G0289, l(1)G0320, l(2)SH0834, l(3)73Ah, l(3)80Fg, l(3)80Fj, l(3)82Fd-RB, l(3)82Fd-RG,
l(3)82Fd-RJ, l(3)82Fd-RM, l(3)82Fd-RN, l(3)82Fd-RQ, l(3)L1231, l(3)psg2, Lac, lace, lama, Lamp1, Lamtor1, LanA, LanB1, LanB2, Liprin-alpha, Lk6, Lnk, lobo, lola, lqfR, Lrp4, Lrrk, lt, lva, Maf1,
mago, mam, Map205, MAPk-Ak2, Marf1, Mbs, Mbs-RA, Mccc1, Mcr, MCU, Mdh1, Mdh2, mdu, MED10, MED19, MED21, MED26, MED28, MED31, mEFTs, Megf8, Mekk1, Meltrin, Men-b, mew,
Mfe2, mfrn, MFS10, MFS15, MFS17, MFS18, mge, mib1, mindy3, mip120, miple2, Mitf, mkg-p, Mks1, Mlc-c, mldr, Mms19, mms4, mnb, MnM, modSP, morgue, Mpcp2, mrj, Mrp4,
mRpL11, mRpL13, mRpL43, mRpL45, mRpL47, mRpS16, mRpS28, mRpS7, msi, msi-RB, msl-1, msl-3, mtd, MTF-1, mthl3, mTTF, Mur11Da, Mvd, myo, MYPT-75D, mys, N, NANS, NaPi-III, NAT1,
Naus, Naxe, nclb, ncm, ND-20, ND-24, ND-49, ND-ACP, ND-AGGG, ND-B14.5A, ND-B8, ND-MLRQ, Neb-cGP, nej, Nelf-E, nemy, nero, Nf-YB, Nf-YC, NFAT, NijB, Nipped-A, Nmnat, Non2, nonA,
nonA-l, Nost, Npc2b, Nprl3, Nrg, nrm, nrv2, nsl1, Nsun5, Nt5a, Ntf-2r, nuf, nuf-RB, numb, Nup205, Nup93-1, nxf4, Oatp30B, Oatp30B-RC, oc, Ocrl, Oga, Ogdh, Orai, osa,
osi, p120ctn, p120ctn-RA, p190, P58IPK, P5cr-2, Paip2, Pak, pan, PAN2, PAN3, Paris, Pc, PCNA, Pcyt1, PDCD-5, Pde11, Pde8, Pdi, Pdk1, Pdp, Pen, pes, Pex13, Pfdn5,
PGAP5, Pgk, Phae1, Phb1, Phf7, PhKgamma, PhKgamma-RA, pho, Pi3K92E, Pi4KIIIalpha, pico, PIG-Q, PIG-Wb, pigs, Pino, PIP4K, Pka-C1, Pkc98E, Pldn, PlexA, plexA-RB, PlexB, Pli, Plp, plu,
plum, PMCA, Pms2, pnt, Poc1, PolA1, PolI, polo, Polr1E, Polr2F, Polr2I, PolrMT, Pomp, Pop1, Pp1-87B, Pp2B-14D, Pp2C1, ppk12, ppk29, PPP4R2r, Ppt2, PpV, prage, PRAS40, pre-mod(mdg4)-AA,
pre-mod(mdg4)-N, pre-mod(mdg4)-O, PRL-1, prod, Prosap, Prp40, Prx4, ps, ps-RK, Psa, Psa-RA, Psa-RC, Psf3, psq, ptc, Ptp10D, Ptp61F, Ptp69D, Pur-alpha, put, put-RA, px, px-RC, pxb, Pxt,
Pym, pyr, Rab26, Rab30, Rab32, Rab39, Rab6, RabGGTa, Rad23, Raf, Rala, Ranbp16, RanBP3, RanBPM, Rap2l, ras, Ras64B, Rca1, Rcc1, Rcd-1, rdx, Reck, ref(2)P, regucalcin, regucalcin-RD,
Remo, REPTOR, Rexo5, RfC3, Rgk1, rho-7, Rho1, RhoGAP19D, RhoU, rin, Rme-8, Rme-8-RA, RNASEK, RNaseX25, Rnf11, Rnp4F, ro, rogdi, Rok, Root, Rop, roq, RpL10, RpL14, RpL15,
RpL22, RpL23, RpL23A, RpL28, RpL29, RpL3, RpL36A, RpL37-1, RpL38, RpL39, RpL5, RpLP0-like, Rpn10, Rpn6, Rpn9, Rpp20, RpS10a, RpS11, RpS14a, RpS14b, RpS15, RpS15Aa, RpS17, RpS18, RpS19a,
RpS24, RpS28b, RpS29, RpS3A, RpS4, RpS9, Rpt4, Rpt4-RA, Rpt5, Rpt6, Rrp46, Rsbp15, RtcB, Rtnl1, Rtnl1-RD, rump, rut, S, Sam-S, SamDC, Sap-r, Sar1, Sarm, sba, SCaMC,
Scsalpha1, scu, sd, sdt, sdt-RB, Sec24CD, Sec61alpha, Sec61gamma, Secp43, Sema1a, Set, Sf3b2, Sfp24F, Sfxn2, Sgf29, sgg, Sgs3, Sgt, Sgt1, shi, shot, shtd, Sik3, Sin3A, sina,
Sirup, skd, SkpA, sktl, slim, Slip1, Slmap, Slu7, slx1, SmB, SMC3, SmD1, smg, Smyd4-3, Smyd5, Snoo, Snoo-RD, Snp, snRNP-U1-70K, snRNP-U1-C, Snx27, Snx3, Socs36E, Sod2, solo,
sordd1, Sos, Sox102F, Sox14, Spag1, spdi, SpdS, Spf30, Spf45, spg, spirit, Spn, Spn-RA, Spn28Db, spri, sra, Src64B, SREBP, srp, Srp54k, Srp9, Sry-delta, Ssadh, Sse, ssh,
sta, stck, step, stl, stx, sty, Su(var)3-9, Sumo, Swt1, sxc, Sxl, syd, syndapin, Syt14, Syx16, Syx17, T48, Taf1, Taf3, Tailor, Tak1, tant, Tapdelta, tay, Tbc1d22,
Tbc1d8-9, Tdg, Teh1, tei, TER94, Tfb1, TfIIEalpha, TfIIS, Tgi, THADA, Thd1-RA, Tim17b, Tim17b1, Tim23, Tim8, timeout, Tis11, tko, Tlk, tlk-RC, Tm1, Tmtc3, toc, toc-RF, tok,
Tollo, Top1, Tpc1, Tpr2, Tpst, Tpt, tra2, Trap1, trbd, trc, Trf4-1, TrpRS, trus, trx, Tsp42Ed, Tsp42Ee, Ttc19, Ttd14, tud, tweek, twit, U2af50, Uba1, Ubc6, Ubc7,
udd, Ufd1, Ufd4, Ugt316A1, Unc-115a, unc-13, unc-13-RB, unc-13-RC, unc-5, Unc-76, unk, UQCR-11, UQCR-14, UQCR-Q, ush, Usp1, Usp15-31, Usp2, Usp7, vap, vas, velo, Vha16-1, Vha55, Vha68-2,
VhaPPA1-1, VhaSFD, vlc, Vps11, Vps16A, Vps28, Vps33B, Vsp37A, vtd, vtd-RA, wap, wdn, Wdr62, Wee1, wge, wgn, wts, xit, XRCC1, yem, Yeti, yrt, Ythdc1, Zdhhc8, zfh2,
Zip102B, Zip48C, Zip99C, Ziz, Zmynd8, zpg, Zyx
